Organism: Homo sapiens
Source: Enrichr library Rummagene transcription factors
Set type: gene sets mined from supplementary tables of open-access papers
Resource: https://rummagene.com/

Genes (37):
- ZBTB46 (zinc finger and BTB domain containing 46)
- RHOD (ras homolog family member D)
- MYRF (myelin regulatory factor)
- AHDC1 (AT-hook DNA binding motif containing 1)
- BMP4 (bone morphogenetic protein 4)
- IGF2BP1 (insulin like growth factor 2 mRNA binding protein 1)
- PPFIA3 (PPFI scaffold protein A3)
- CXXC5 (CXXC finger protein 5)
- ADGRD1 (adhesion G protein-coupled receptor D1)
- TCHH (trichohyalin)
- PNLDC1 (PARN like ribonuclease domain containing exonuclease 1)
- CD48 (CD48 molecule)
- DOCK2 (dedicator of cytokinesis 2)
- MYO1F (myosin IF)
- SMIM24 (small integral membrane protein 24)
- PLD3 (phospholipase D family member 3)
- CTU1 (cytosolic thiouridylase subunit 1)
- CCDC116 (coiled-coil domain containing 116)
- WNK2 (WNK lysine deficient protein kinase 2)
- HOXB6 (homeobox B6)
- NBEAL2 (neurobeachin like 2)
- MAST4 (microtubule associated serine/threonine kinase family member 4)
- AMZ1 (archaelysin family metallopeptidase 1)
- GALNT7 (polypeptide N-acetylgalactosaminyltransferase 7)
- MAFF (MAF bZIP transcription factor F)
- CHRM1 (cholinergic receptor muscarinic 1)
- TRPM4 (transient receptor potential cation channel subfamily M member 4)
- RBM26 (RNA binding motif protein 26)
- SLC38A10 (solute carrier family 38 member 10)
- NCAM2 (neural cell adhesion molecule 2)
- VWCE (von Willebrand factor C and EGF domains)
- UNC5B (unc-5 netrin receptor B)
- HSPA12B (heat shock protein family A (Hsp70) member 12B)
- DNMT3B (DNA methyltransferase 3 beta)
- PLXNB2 (plexin B2)
- FCHO1 (FCH and mu domain containing endocytic adaptor 1)
- PACSIN1 (protein kinase C and casein kinase substrate in neurons 1)

Set: PMC6487024-13148 2019 658 MOESM2 ESM.xlsx-S4-ADNP-2 DMRs-Unnamed 11 ADNP
Study: PMC6487024
